# PMC7706002 F2

Organism: Homo sapiens
Source: Enrichr library PFOCR Pathways 2023
Set type: genes read from a pathway figure of a published paper
Resource: https://pfocr.wikipathways.org/

Genes (50):
- ACP3 (acid phosphatase 3)
- ADAM19 (ADAM metallopeptidase domain 19)
- ADAMTS12 (ADAM metallopeptidase with thrombospondin type 1 motif 12)
- AIM2 (absent in melanoma 2)
- ANAPC10 (anaphase promoting complex subunit 10)
- ARSL (arylsulfatase L)
- ATL1 (atlastin GTPase 1)
- BGN (biglycan)
- CFH (complement factor H)
- CHORDC1 (cysteine and histidine rich domain containing 1)
- CHSY3 (chondroitin sulfate synthase 3)
- COL1A1 (collagen type I alpha 1 chain)
- CPM (carboxypeptidase M)
- CTHRC1 (collagen triple helix repeat containing 1)
- DCN (decorin)
- EDN1 (endothelin 1)
- ENAH (ENAH actin regulator)
- F2RL1 (F2R like trypsin receptor 1)
- F3 (coagulation factor III, tissue factor)
- FBXO32 (F-box protein 32)
- FGF2 (fibroblast growth factor 2)
- FLNC (filamin C)
- FOS (Fos proto-oncogene, AP-1 transcription factor subunit)
- FRRS1 (ferric chelate reductase 1)
- GBP2B
- GBP3 (guanylate binding protein 3)
- GPR143 (G protein-coupled receptor 143)
- HGF (hepatocyte growth factor)
- KCNMA1 (potassium calcium-activated channel subfamily M alpha 1)
- MACROH2A2 (macroH2A.2 histone)
- MGST1 (microsomal glutathione S-transferase 1)
- MMP2 (matrix metallopeptidase 2)
- MRAS (muscle RAS oncogene homolog)
- NET1 (neuroepithelial cell transforming 1)
- NID2 (nidogen 2)
- PLK2 (polo like kinase 2)
- POSTN (periostin)
- PRKG1 (protein kinase cGMP-dependent 1)
- PSPH (phosphoserine phosphatase)
- PTPN22 (protein tyrosine phosphatase non-receptor type 22)
- ROR2 (ROR family WNT receptor 2)
- RUNX2 (RUNX family transcription factor 2)
- SKAP2 (src kinase associated phosphoprotein 2)
- SKIL (SKI like proto-oncogene)
- SMOX (spermine oxidase)
- SYNC (syncoilin, intermediate filament protein)
- SYT14 (synaptotagmin 14)
- TMEM47 (transmembrane protein 47)
- TOX (thymocyte selection associated high mobility group box)
- VEGFA (vascular endothelial growth factor A)

Study: PMC7706002
